microRNA set: RP11-184M15.2
Species: Homo sapiens
Database: miEAA, NPInter mature

microRNAs (5):
- hsa-miR-142-3p
- hsa-miR-143-3p
- hsa-miR-378c
- hsa-miR-5590-3p
- hsa-miR-6088
